Organism: Mus musculus
Source: miEAA, miRTarBase mature

microRNAs (8):
- mmu-miR-10a-5p
- mmu-miR-10b-5p
- mmu-miR-124-3p
- mmu-miR-290a-5p
- mmu-miR-292a-5p
- mmu-miR-339-5p
- mmu-miR-541-5p
- mmu-miR-706

microRNA set: Stom
